Organism: Homo sapiens
Source: Enrichr library Cancer Cell Line Encyclopedia
Set type: genes highly expressed in a cancer cell line relative to other lines
Resource: https://portals.broadinstitute.org/ccle/home

Genes (109):
- ADAMTS12 (ADAM metallopeptidase with thrombospondin type 1 motif 12)
- ADAMTS14 (ADAM metallopeptidase with thrombospondin type 1 motif 14)
- ADAMTS5 (ADAM metallopeptidase with thrombospondin type 1 motif 5)
- ALPL (alkaline phosphatase, biomineralization associated)
- ASPN (asporin)
- BGN (biglycan)
- BMP2 (bone morphogenetic protein 2)
- C3orf80 (chromosome 3 open reading frame 80)
- C7orf57 (chromosome 7 open reading frame 57)
- CALHM5 (calcium homeostasis modulator family member 5)
- CCK (cholecystokinin)
- CCL11 (C-C motif chemokine ligand 11)
- CCL7 (C-C motif chemokine ligand 7)
- CCN4 (cellular communication network factor 4)
- CCN6 (cellular communication network factor 6)
- CD163 (CD163 molecule)
- CD34 (CD34 molecule)
- COL14A1 (collagen type XIV alpha 1 chain)
- COL3A1 (collagen type III alpha 1 chain)
- COL5A3 (collagen type V alpha 3 chain)
- COL6A6 (collagen type VI alpha 6 chain)
- COL8A2 (collagen type VIII alpha 2 chain)
- COLEC12 (collectin subfamily member 12)
- COMP (cartilage oligomeric matrix protein)
- COX7A1 (cytochrome c oxidase subunit 7A1)
- CST1 (cystatin SN)
- CXCL6 (C-X-C motif chemokine ligand 6)
- DACT3 (dishevelled binding antagonist of beta catenin 3)
- DCN (decorin)
- DENND2A (DENN domain containing 2A)
- DPT (dermatopontin)
- ENTREP2 (endosomal transmembrane epsin interactor 2)
- EPHA5 (EPH receptor A5)
- FABP3 (fatty acid binding protein 3)
- FAP (fibroblast activation protein alpha)
- FGFBP2 (fibroblast growth factor binding protein 2)
- FNDC1 (fibronectin type III domain containing 1)
- GALNT15 (polypeptide N-acetylgalactosaminyltransferase 15)
- GDF5 (growth differentiation factor 5)
- GLT8D2 (glycosyltransferase 8 domain containing 2)
- GRIN2A (glutamate ionotropic receptor NMDA type subunit 2A)
- HAPLN1 (hyaluronan and proteoglycan link protein 1)
- HHIP (hedgehog interacting protein)
- HTR1F (5-hydroxytryptamine receptor 1F)
- IDO1 (indoleamine 2,3-dioxygenase 1)
- IGSF5 (immunoglobulin superfamily member 5)
- IL24 (interleukin 24)
- IRX1 (iroquois homeobox 1)
- ISLR (immunoglobulin superfamily containing leucine rich repeat)
- ITGA10 (integrin subunit alpha 10)
- KCNJ6 (potassium inwardly rectifying channel subfamily J member 6)
- KCTD4 (potassium channel tetramerization domain containing 4)
- LHX9 (LIM homeobox 9)
- LOC100144602
- LOC100505491
- LOC100505806
- LOC100506013
- LOC100506174
- LOC100507226
- LOC375196 (uncharacterized LOC375196)
- LRRC17 (leucine rich repeat containing 17)
- LRRC2 (leucine rich repeat containing 2)
- LRRN4CL (LRRN4 C-terminal like)
- MAP3K7CL (MAP3K7 C-terminal like)
- MC5R (melanocortin 5 receptor)
- MEG3 (maternally expressed 3)
- MMP14 (matrix metallopeptidase 14)
- MSR1 (macrophage scavenger receptor 1)
- MT1M (metallothionein 1M)
- NDNF (neuron derived neurotrophic factor)
- NETO1 (neuropilin and tolloid like 1)
- NFIX (nuclear factor I X)
- NKD2 (NKD inhibitor of Wnt signaling pathway 2)
- NOX4 (NADPH oxidase 4)
- NPAS3 (neuronal PAS domain protein 3)
- NTF3 (neurotrophin 3)
- NTM (neurotrimin)
- OLFM2 (olfactomedin 2)
- OLFML2B (olfactomedin like 2B)
- OXT (oxytocin/neurophysin I prepropeptide)
- PAK6-AS1 (PAK6 antisense RNA 1)
- PCDHB12 (protocadherin beta 12)
- PCP4 (Purkinje cell protein 4)
- PDE7B (phosphodiesterase 7B)
- PDGFRL (platelet derived growth factor receptor like)
- PDPN (podoplanin)
- PENK (proenkephalin)
- PLAC1 (placenta associated 1)
- PLAC9 (placenta associated 9)
- POSTN (periostin)
- PTH1R (parathyroid hormone 1 receptor)
- RXFP2 (relaxin family peptide receptor 2)
- SCN3A (sodium voltage-gated channel alpha subunit 3)
- SEMA5A (semaphorin 5A)
- SFRP2 (secreted frizzled related protein 2)
- SFRP4 (secreted frizzled related protein 4)
- SLC14A1 (solute carrier family 14 member 1 (Kidd blood group))
- SNED1 (sushi, nidogen and EGF like domains 1)
- SNORD114-3 (small nucleolar RNA, C/D box 114-3)
- SULF1 (sulfatase 1)
- SVEP1 (sushi, von Willebrand factor type A, EGF and pentraxin domain containing 1)
- TERB2 (telomere repeat binding bouquet formation protein 2)
- TMEM119 (transmembrane protein 119)
- TMEM132B (transmembrane protein 132B)
- TNFSF18 (TNF superfamily member 18)
- TNPO3 (transportin 3)
- VAT1L (vesicle amine transport 1 like)
- VIPR1 (vasoactive intestinal peptide receptor 1)
- VIT (vitrin)

Set: OUMS27 BONE
